Cystic Hygroma
Homo sapiens, Enrichr library GeDiPNet 2023

Set type: genes associated with a disease
Resource: http://gedipnet.bicnirrh.res.in/

Genes (37):
A2ML1, BLTP1, BRAF, CEP55, CHRNA1, CHRND, CHRNG, COL2A1, DOK7, DONSON, ESCO2, IFT43, KAT6B, KRAS, LBR, LZTR1, MAP2K1, MCTP2, MRAS, MUSK, MYOD1, NMNAT2, NRAS, NUP88, PTPN11,
RAF1, RAPSN, RASA2, RIT1, RRAS, SLC26A2, SOS1, SOS2, TGDS, TRAF7, TRIP11, WDR35
